# non-motile cilium assembly

Organism: Xenopus laevis
Source: Gene Ontology annotations
Aspect: biological process
Evidence codes: IEA electronic annotation

The aggregation, arrangement and bonding together of a set of components to form a non-motile cilium.

Genes annotated directly: acts upstream of or within, IEA (5):
ttc8.L, bbs2.S, bbs1.L, cep126.L, bbs7.L

Identifier: GO:1905515
Synonyms: non-motile cilium formation; nonmotile cilium assembly; nonmotile cilium formation
Parent terms: is a cilium assembly
